Organism: Caenorhabditis elegans
Source: WormEnrichr library Human Diseases from WormBase 2018
Set type: genes linked to a human disease

Genes (21):
cyp-35A1 cyp-35A3 cyp-35A5 cyp-35B3 cyp-34A1 cyp-35A4 cyp-34A2 cyp-35C1 cyp-34A8 cyp-35B2 cyp-34A7 cyp-35B1 cyp-33E3 cyp-34A9 cyp-35A2 cyp-34A5 dach-1 cyp-44A1 cyp-35D1 cyp-34A10 cyp-34A6

Gene set: congenital adrenal hyperplasia(DOID:0050811)
